Organism: Homo sapiens
Source: MSigDB 2026.2.Hs, KEGG legacy pathways

Members (53):
SOD1, CASP3, CCS, TOMM40L, CASP9, MAP3K5, GPX1, PPP3R2, CHP2, PPP3CA, CASP1, BAD, CHP1, RAB5A, NEFH, PPP3CC, GRIN2D, BCL2L1, GRIN2C, DERL1, NOS1, PRPH2, CAT, TP53, MAPK13,
GRIA1, RAC1, SLC1A2, TOMM40, MAP2K6, TNF, MAP2K3, BID, DAXX, ALS2, NEFL, TNFRSF1A, APAF1, GRIN1, TNFRSF1B, PPP3R1, GRIN2B, MAPK14, PPP3CB, GRIA2, MAPK11, NEFM, BAX, BCL2, CYCS,
MAPK12, PRPH, GRIN2A

Gene set: KEGG_AMYOTROPHIC_LATERAL_SCLEROSIS_ALS
Amyotrophic lateral sclerosis (ALS). Amyotrophic lateral sclerosis (ALS) is a progressive, lethal, degenerative disorder of motor neurons. The hallmark of this disease is the selective death of motor neurons in the brain and spinal cord, leading to paralysis of voluntary muscles. Mutant superoxide dismutase 1 (SOD1), as seen in some familial amyotrophic lateral sclerosis (FALS) cases, may be toxic because it is unstable, forming aggregates in the motor neuron cytoplasm, axoplasm and mitochondria. Within mitochondria, mutant SOD1 may interfere with the anti-apoptotic function of Bcl-2, affect mitochondrial import by interfering with the translocation machinery (TOM/TIM), and generate toxic free radicals (ROS) via aberrant superoxide chemistry. These changes may then result in abnormal mitochondrial energy metabolism, Ca2+ handling, and release of pro-apoptotic factors. Reactive oxygen species (ROS), produced within mitochondria, inhibit the function of EAAT2, the main glial glutamate transporter protein, responsible for most of the reuptake of synaptically released glutamate. Glutamate excess causes neurotoxicity by increasing intracellular calcium, which enhances oxidative stress and mitochondrial damage. Mutant SOD1 can also trigger oxidative reactions by various means including by increasing levels of peroxynitrite, which can then cause damage through the formation of hydroxyl radicals or via nitration of tyrosine residues on proteins. Nitration may target neurofilament proteins, disrupting their phosphorylation and affecting axonal transport. Collectively, these mechanisms (or a combination thereof) are predicted to disturb cellular homeostasis (within glial and/or motor neurons), ultimately triggering motor neuron death.
Exact source: hsa05014
